Structure: face (part 2 of 2)
Species: Mus musculus
Database: Alliance of Genome Resources curated wild-type expression
Identifier: EMAPA:32763
Parent terms: part of head
Child terms with annotated genes: naso-lacrimal groove (48); naso-lacrimal duct (51); facial muscle (70); snout (17); face mesenchyme (288); lacrimal apparatus (87); face skin (40); cheek (7); facial prominence (2439)
Aspect: anatomical structure
Further genes annotated only to more specific terms: 1848

Genes expressed here, continued:
- Chrm4: (TS22, RNA in situ) PMID:14681479
- Sv2a: (TS22, RNA in situ) PMID:14681479
- Mrps22: (TS23, RT-PCR) PMID:24565867
- Gad2: (TS22, RNA in situ) PMID:17953485; (TS22, RNA in situ) PMID:14681479
- Mir200c: (TS22, RNA in situ) PMID:26864490; (TS21, RNA in situ) PMID:26864490
- Cpd: (TS22, RNA in situ) PMID:14681479
- Abcf2: (TS22, RNA in situ) PMID:14681479
- Mecom: (TS22, RNA in situ) PMID:14681479
- Tbx22: (TS25, RNA in situ) PMID:12374769
- Eci2: (TS22, RNA in situ) PMID:14681479
- Melk: (TS22, RNA in situ) PMID:14681479
- Rfx7: (TS22, RNA in situ) PMID:14681479
- Dip2a: (TS23, knock-in reporter) PMID:26605542; (TS20, knock-in reporter) PMID:26605542
- Myom1: (TS22, RNA in situ) PMID:14681479
- Mef2c: (TS22, RNA in situ) PMID:14681479
- Eno2: (TS22, RNA in situ) PMID:14681479
- Reln: (TS22, RNA in situ) PMID:14681479
- Bmp4: (TS22, RNA in situ) PMID:14681479
- Pcsk6: (TS20, RNA in situ) PMID:9291583
- Nrxn3: (TS23, RNA in situ) PMID:7722633
- Adcy8: (TS22, RNA in situ) PMID:17953485; (TS22, RNA in situ) PMID:14681479
- Impa2: (TS22, RNA in situ) PMID:14681479
- Eprs1: (TS22, RNA in situ) PMID:14681479
- Nrk: (TS22, RNA in situ) PMID:14681479
- Septin5: (TS22, RNA in situ) PMID:14681479
- Ntrk3: (TS22, RNA in situ) PMID:14681479
- Suox: (TS22, RNA in situ) PMID:14681479
- Dbt: (TS22, RNA in situ) PMID:14681479
- Prrx2: (TS22, RNA in situ) PMID:14681479
- Tm7sf3: (TS22, RNA in situ) PMID:14681479
- Adcy4: (TS22, RNA in situ) PMID:14681479
- Pax3: (TS15, RNA in situ) PMID:41253813
- Pbk: (TS22, RNA in situ) PMID:14681479
- Igf2bp1: (TS22, knock-in reporter) PMID:15121863
- Kpna4: (TS22, RNA in situ) PMID:14681479
- Otp: (TS22, RNA in situ) PMID:14681479
- Icmt: (TS22, RNA in situ) PMID:14681479
- Ctnnb1: (TS22, RNA in situ) PMID:14681479
- Esrp1: (TS20, RNA in situ) PMID:23233200
- Apbb1: (TS22, RNA in situ) PMID:14681479
- Ptprm: (TS22, RNA in situ) PMID:14681479
- Per2: (TS22, RNA in situ) PMID:14681479
- Actn2: (TS22, RNA in situ) PMID:14681479
- Mtpn: (TS22, RNA in situ) PMID:14681479
- Faim (Fas apoptotic inhibitory molecule): (TS23, RT-PCR) PMID:24565867
- Acsbg1: (TS22, RNA in situ) PMID:14681479
- Suclg2: (TS22, RNA in situ) PMID:14681479
- Mthfd2l (methylenetetrahydrofolate dehydrogenase (NADP+ dependent) 2-like): (TS20, RNA in situ) PMID:24733394
- Lims1: (TS24, RNA in situ) PMID:12651156
- App (amyloid beta precursor protein): (TS22, RNA in situ) PMID:14681479
- Hsd3b6 (hydroxy-delta-5-steroid dehydrogenase, 3 beta- and steroid delta-isomerase 6): (TS22, RNA in situ) PMID:14681479
- Nhp2: (TS15, RNA in situ) PMID:41803115
- Aldh1a3: (TS22, RNA in situ) PMID:14681479
- Pcbp3: (TS22, RNA in situ) PMID:14681479
- Maoa: (TS22, RNA in situ) PMID:14681479
- Lix1: (TS22, RNA in situ) PMID:14681479
- Dpysl4: (TS22, RNA in situ) PMID:14681479
- Ogdh: (TS22, RNA in situ) PMID:14681479
- Aff4: (TS22, RNA in situ) PMID:14681479
- Tsc22d1: (TS22, RNA in situ) PMID:14681479
- Gabrb2: (TS22, RNA in situ) PMID:17953485; (TS22, RNA in situ) PMID:14681479
- Tesk2: (TS22, RNA in situ) PMID:14681479
- Efna5: (TS22, RNA in situ) PMID:14681479
- Gnai2: (TS22, RNA in situ) PMID:14681479
- Aass: (TS22, RNA in situ) PMID:14681479
- Slc32a1: (TS22, RNA in situ) PMID:14681479
- Runx1t1 (RUNX1 translocation partner 1): (TS22, RNA in situ) PMID:14681479
- Epha4: (TS23, RNA in situ) PMID:7609620; (TS21, immunohistochemistry) PMID:14516691; 3 more
- Cntn1: (TS22, RNA in situ) PMID:14681479
- Llgl1: (TS22, RNA in situ) PMID:14681479
- Dlk1: (TS22, RNA in situ) PMID:14681479
- Pde1a: (TS22, RNA in situ) PMID:14681479
- Brwd1: (TS22, RNA in situ) PMID:14681479
- H2bc4: (TS22, RNA in situ) PMID:14681479
- Dtd1: (TS22, RNA in situ) PMID:14681479
- Ext2: (TS22, RNA in situ) PMID:14681479
- Sfn: (TS22, RNA in situ) PMID:14681479
- Dusp10: (TS22, RNA in situ) PMID:29445242; (TS22, RNA in situ) PMID:14681479
- Fgfr1: (TS20, RNA in situ) PMID:1667382; (TS22, RNA in situ) PMID:1667382; 1 more
- Kcne2: (TS22, RNA in situ) PMID:14681479
- Rnf149: (TS22, RNA in situ) PMID:14681479
- Hs6st2: (TS22, RNA in situ) PMID:14681479
- Slc6a1: (TS22, RNA in situ) PMID:17953485; (TS22, RNA in situ) PMID:14681479
- Neurod6: (TS22, RNA in situ) PMID:17953485; (TS22, RNA in situ) PMID:14681479
- Lhx2: (TS15, RNA in situ) PMID:10518547
- Fzd4: (TS22, RNA in situ) PMID:14681479
- Acadl: (TS22, RNA in situ) PMID:14681479
- Syt11: (TS22, RNA in situ) PMID:14681479
- Pparg: (TS22, RNA in situ) PMID:14681479
- Zfp423: (TS22, RNA in situ) PMID:17953485; (TS22, RNA in situ) PMID:14681479
- Cdh11 (cadherin 11): (TS22, RNA in situ) PMID:14681479
- Abcg4: (TS22, RNA in situ) PMID:14681479
- Myb: (TS22, RNA in situ) PMID:14681479
- Kif5b: (TS22, RNA in situ) PMID:14681479
- Drd1 (dopamine receptor D1): (TS22, RNA in situ) PMID:14681479
- Gpi1: (TS22, RNA in situ) PMID:14681479
- Mars1: (TS22, RNA in situ) PMID:14681479
- Cdh10: (TS22, RNA in situ) PMID:14681479
- Lhx6: (TS22, RNA in situ) PMID:14681479
- Twist1 (twist basic helix-loop-helix transcription factor 1): (TS20, RNA in situ) PMID:8573722
- Cops2: (TS22, RNA in situ) PMID:14681479
- Satb1: (TS22, RNA in situ) PMID:14681479
- Nr2f1: (TS23, RNA in situ) PMID:7626501
- Drd2: (TS22, RNA in situ) PMID:14681479
- Atp7b: (TS22, RNA in situ) PMID:14681479
- Prickle1: (TS19, RNA in situ) PMID:24689077
- Samd3: (TS22, RNA in situ) PMID:17953485; (TS22, RNA in situ) PMID:14681479
- Gars1: (TS22, RNA in situ) PMID:14681479
- Fgfr2: (TS22, RNA in situ) PMID:14681479
- Gpt2: (TS22, RNA in situ) PMID:14681479
- Sat1: (TS22, RNA in situ) PMID:14681479
- Pde8a: (TS22, RNA in situ) PMID:14681479
- Kifc1: (TS22, RNA in situ) PMID:14681479
- Nr2f2: (TS22, RNA in situ) PMID:14681479; (TS23, RNA in situ) PMID:7626501
- Bcat2: (TS22, RNA in situ) PMID:14681479
- Ca11: (TS22, RNA in situ) PMID:14681479
- Syt6: (TS22, RNA in situ) PMID:17953485; (TS22, RNA in situ) PMID:14681479
- Col2a1: (TS20, RNA in situ) PMID:18651652
- Acad8: (TS22, RNA in situ) PMID:14681479
- En1: (TS20, immunohistochemistry) PMID:19940436
- Gabrb1: (TS22, RNA in situ) PMID:14681479; (TS22, RNA in situ) PMID:17953485
- Gli1: (TS18, RT-PCR) PMID:22178118; (TS21, RT-PCR) PMID:22178118; 8 more
- Cnih1: (TS22, RNA in situ) PMID:14681479
- Tmem100: (TS20, knock-in reporter) PMID:27626380
- Nme7: (TS22, RNA in situ) PMID:14681479
- Eva1c: (TS22, RNA in situ) PMID:14681479
- Gas1: (TS20, RNA in situ) PMID:11572986; (TS22, RNA in situ) PMID:14681479
- E2f3: (TS22, RNA in situ) PMID:14681479
- Pcdhg: (TS22, RNA in situ) PMID:14681479
- Mecp2 (methyl CpG binding protein 2): (TS22, RNA in situ) PMID:14681479
- Haus6: (TS22, RNA in situ) PMID:14681479
- Acox1: (TS22, RNA in situ) PMID:14681479
- Gpam (glycerol-3-phosphate acyltransferase, mitochondrial): (TS22, RNA in situ) PMID:14681479
- Atp6v0a1: (TS22, RNA in situ) PMID:14681479
- Ncam2: (TS22, RNA in situ) PMID:14681479
- Abl1: (TS22, RNA in situ) PMID:14681479
- Fyn: (TS22, RNA in situ) PMID:14681479
- Psmc3: (TS22, RNA in situ) PMID:14681479
- Igfbpl1: (TS22, RNA in situ) PMID:14681479; (TS22, RNA in situ) PMID:17953485
- Fgfr3: (TS22, RNA in situ) PMID:14681479
- Nfe2l2: (TS22, RNA in situ) PMID:14681479
- Fgf1: (TS22, RNA in situ) PMID:14681479
- Cfap410: (TS22, RNA in situ) PMID:14681479
- Pklr: (TS22, RNA in situ) PMID:14681479
- Cdh6: (TS22, RNA in situ) PMID:14681479
- Gpx8: (TS22, RNA in situ) PMID:14681479
- Ak2: (TS22, RNA in situ) PMID:14681479
- Plp1: (TS22, RNA in situ) PMID:14681479
- Pcx: (TS22, RNA in situ) PMID:14681479
- Hdac3: (TS19, RNA in situ) PMID:20979029
- Mylip: (TS22, RNA in situ) PMID:14681479
- Hadha: (TS22, RNA in situ) PMID:14681479
- Prpf40a: (TS22, RNA in situ) PMID:14681479
- Spast: (TS22, RNA in situ) PMID:14681479
- Shh: (TS17, RNA in situ) PMID:23935987; (TS22, RNA in situ) PMID:14681479; 2 more
- Epha7: (TS18, RNA in situ) PMID:8750872; (TS22, RNA in situ) PMID:14681479
- Txnip: (TS22, RNA in situ) PMID:14681479
- Adarb2 (adenosine deaminase, RNA-specific, B2): (TS22, RNA in situ) PMID:14681479
- Ccn1: (TS22, RNA in situ) PMID:14681479
- Ifngr2: (TS22, RNA in situ) PMID:14681479
- Slit2: (TS22, RNA in situ) PMID:14681479
- Axin2: (TS21, RT-PCR) PMID:36789910; (TS20, knock-in reporter) PMID:17123792
- Golgb1: (TS20, RNA in situ) PMID:28509431; (TS19, RNA in situ) PMID:28509431
- Hes6: (TS22, RNA in situ) PMID:14681479
- Elf1: (TS22, RNA in situ) PMID:14681479
- Nrip1: (TS22, RNA in situ) PMID:14681479
- Slc38a7: (TS22, RNA in situ) PMID:14681479
- Cpe: (TS22, RNA in situ) PMID:14681479
- C2cd3: (TS19, western) PMID:34211969
- Cdh3: (TS22, RNA in situ) PMID:14681479
- Podxl: (TS22, RNA in situ) PMID:14681479
- Cux1: (TS22, RNA in situ) PMID:14681479
- Apba2 (amyloid beta precursor protein binding family A member 2): (TS22, RNA in situ) PMID:14681479
- Pafah1b1: (TS22, RNA in situ) PMID:14681479
- Hlf: (TS22, RNA in situ) PMID:14681479
- AI606473: (TS22, RNA in situ) PMID:14681479
- Elk3: (TS22, RNA in situ) PMID:14681479
- Aco2: (TS22, RNA in situ) PMID:14681479
- Rnaset2a: (TS22, RNA in situ) PMID:14681479
- Atm: (TS22, RNA in situ) PMID:14681479
- Trhr: (TS22, RNA in situ) PMID:14681479
- Abracl: (TS22, RNA in situ) PMID:14681479
- Comt: (TS22, RNA in situ) PMID:14681479
- Dusp16: (TS22, RNA in situ) PMID:14681479
- Ifnar1: (TS22, RNA in situ) PMID:14681479
- Frzb: (TS22, RNA in situ) PMID:14681479
- Ngf: (TS19, RT-PCR) PMID:11731234
- Kif5a: (TS22, RNA in situ) PMID:14681479
- Macroh2a1: (TS22, RNA in situ) PMID:14681479
- Aff3: (TS22, RNA in situ) PMID:14681479
- Smpd2: (TS22, RNA in situ) PMID:14681479
- Fgf2: (TS22, RNA in situ) PMID:14681479
- Gpx6: (TS22, RNA in situ) PMID:14681479
- Plxna3: (TS22, RNA in situ) PMID:14681479
- Usp16: (TS22, RNA in situ) PMID:14681479
- Ache (acetylcholinesterase): (TS22, RNA in situ) PMID:14681479
- Mir27b: (TS20, RNA in situ) PMID:27471470
- Gata1: (TS22, RNA in situ) PMID:14681479
- Mapk6: (TS22, RNA in situ) PMID:14681479
- Tnni3: (TS22, RNA in situ) PMID:14681479
- Nek7: (TS22, RNA in situ) PMID:14681479
- Gtf3c2: (TS22, RNA in situ) PMID:14681479
- Polr2b: (TS22, RNA in situ) PMID:14681479
- Plxnc1: (TS22, RNA in situ) PMID:14681479; (TS22, RNA in situ) PMID:17953485
- Bcat1: (TS22, RNA in situ) PMID:14681479
- Syt13: (TS22, RNA in situ) PMID:14681479
- Traf4: (TS22, RNA in situ) PMID:14681479
- Chodl: (TS22, RNA in situ) PMID:14681479
- Cited2: (TS22, RNA in situ) PMID:14681479
- Setd5: (TS22, RNA in situ) PMID:14681479
- Tfap2a: (TS15, RNA in situ) PMID:10946068; (TS15, RNA in situ) PMID:21070765
- Wt1: (TS22, RNA in situ) PMID:14681479
- Galnt17: (TS22, RNA in situ) PMID:14681479
- Alx4: (TS22, RNA in situ) PMID:14681479
- Gch1: (TS22, RNA in situ) PMID:14681479
- Dlx2: (TS22, RNA in situ) PMID:14681479
- Idh2: (TS22, RNA in situ) PMID:14681479
- Ryk: (TS22, RNA in situ) PMID:14681479
- Sema7a (sema domain, immunoglobulin domain (Ig), and GPI membrane anchor, (semaphorin) 7A): (TS22, RNA in situ) PMID:14681479
- Akap8: (TS22, RNA in situ) PMID:14681479
- Flot1: (TS22, RNA in situ) PMID:14681479
- Ndel1: (TS22, RNA in situ) PMID:14681479
- Foxi1: (TS22, RNA in situ) PMID:14681479
- Slc26a7: (TS22, RNA in situ) PMID:14681479
- Ube4b: (TS22, RNA in situ) PMID:14681479
- Hgd: (TS22, RNA in situ) PMID:14681479
- Btf3 (basic transcription factor 3): (TS22, RNA in situ) PMID:14681479
- Kcne1: (TS22, RNA in situ) PMID:14681479
- Slc13a1: (TS22, RNA in situ) PMID:14681479
- Sh3bgr: (TS22, RNA in situ) PMID:14681479
- Jarid2: (TS22, RNA in situ) PMID:14681479
- Ak4: (TS22, RNA in situ) PMID:14681479
- Fzd2: (TS22, RNA in situ) PMID:14681479; (TS22, RNA in situ) PMID:17953485
- Prr23a1: (TS23, RT-PCR) PMID:24565867
- Cdk14: (TS22, RNA in situ) PMID:14681479
- Ptbp2: (TS22, RNA in situ) PMID:14681479
- Lpl: (TS22, RNA in situ) PMID:14681479
- Ess2: (TS22, RNA in situ) PMID:9499415
- Pla2g12a: (TS22, RNA in situ) PMID:14681479
- Arf3: (TS22, RNA in situ) PMID:14681479
- Etv6: (TS22, RNA in situ) PMID:14681479
- Acad9: (TS22, RNA in situ) PMID:14681479
- Dcn: (TS22, RNA in situ) PMID:14681479
- S100a10: (TS22, RNA in situ) PMID:14681479
- Pgam2: (TS22, RNA in situ) PMID:14681479
- Pde6d: (TS22, RNA in situ) PMID:14681479
- Sdhc (succinate dehydrogenase complex, subunit C, integral membrane protein): (TS22, RNA in situ) PMID:14681479
- Birc5: (TS22, RNA in situ) PMID:14681479
- Tomm70a: (TS22, RNA in situ) PMID:14681479
- Ugdh: (TS22, RNA in situ) PMID:14681479
- Zfp516: (TS22, RNA in situ) PMID:14681479
- Chrm3: (TS22, RNA in situ) PMID:14681479
- Anxa11: (TS22, RNA in situ) PMID:14681479
- Idh1: (TS22, RNA in situ) PMID:14681479
- Mir206: (TS20, RNA in situ) PMID:27471470
- Sema3c: (TS22, RNA in situ) PMID:14681479
- Ide: (TS22, RNA in situ) PMID:14681479
- Tpi1: (TS22, RNA in situ) PMID:14681479
- Dio3: (TS22, RNA in situ) PMID:14681479
- Stk25: (TS22, RNA in situ) PMID:14681479
- Hnf1b: (TS22, RNA in situ) PMID:14681479
- Neurod4: (TS22, RNA in situ) PMID:17953485
- Srpk1: (TS22, RNA in situ) PMID:14681479
- Prr23a3: (TS23, RT-PCR) PMID:24565867
- Grin1: (TS22, RNA in situ) PMID:14681479; (TS22, RNA in situ) PMID:17953485
- Rdh10: (TS26, RNA in situ) PMID:17849458
- Slc22a17 (solute carrier family 22 (organic cation transporter), member 17): (TS22, RNA in situ) PMID:14681479
- Ghitm (growth hormone inducible transmembrane protein): (TS22, RNA in situ) PMID:14681479
- Hk1: (TS22, RNA in situ) PMID:14681479
- Chrna4: (TS22, RNA in situ) PMID:14681479; (TS22, RNA in situ) PMID:17953485
- Pcp4: (TS22, RNA in situ) PMID:14681479
- Nr4a2: (TS22, RNA in situ) PMID:14681479
- Rpp25: (TS22, RNA in situ) PMID:14681479
- Lynx1: (TS22, RNA in situ) PMID:14681479
- Parva: (TS22, RNA in situ) PMID:14681479
- Cdk5r1: (TS22, RNA in situ) PMID:14681479
- Tbr1: (TS22, RNA in situ) PMID:14681479
- Prkn (parkin RBR E3 ubiquitin protein ligase): (TS22, RNA in situ) PMID:17953485; (TS22, RNA in situ) PMID:14681479
- Ckmt1: (TS22, RNA in situ) PMID:14681479
- Bicral: (TS22, RNA in situ) PMID:14681479
- Ets2: (TS19, RNA in situ) PMID:12128217
- Spry4: (TS20, knock-in reporter) PMID:29964027
- Gmps (guanine monophosphate synthetase): (TS22, RNA in situ) PMID:14681479
- Cs: (TS22, RNA in situ) PMID:14681479
- Gsn: (TS22, RNA in situ) PMID:14681479
- Rdh13: (TS22, RNA in situ) PMID:14681479
- Sv2c: (TS22, RNA in situ) PMID:14681479
- Wnt10b: (TS22, RNA in situ) PMID:14681479
- Tcf7l1: (TS22, RNA in situ) PMID:14681479
- Mmp15: (TS22, RNA in situ) PMID:14681479
- Grm3: (TS22, RNA in situ) PMID:17953485; (TS22, RNA in situ) PMID:14681479
- S1pr3 (sphingosine-1-phosphate receptor 3): (TS22, RNA in situ) PMID:11443127; (TS20, RNA in situ) PMID:18924241
- Ddx59: (TS19, RNA in situ) PMID:23972372
- Sim2: (TS22, RNA in situ) PMID:14681479
- Mir130b: (TS20, RNA in situ) PMID:27471470
- Got1: (TS22, RNA in situ) PMID:14681479
- Me1: (TS22, RNA in situ) PMID:14681479
- Copb2: (TS23, RT-PCR) PMID:24565867
- Acly (ATP citrate lyase): (TS22, RNA in situ) PMID:14681479
- Pde4d: (TS22, RNA in situ) PMID:14681479
- Hs6st1: (TS22, RNA in situ) PMID:14681479
- Ndn: (TS22, RNA in situ) PMID:14681479
- Aldoa: (TS22, RNA in situ) PMID:14681479
- Nkain4: (TS22, RNA in situ) PMID:14681479
- Nfix: (TS22, RNA in situ) PMID:14681479
- Cdk1: (TS22, RNA in situ) PMID:14681479
- Calm1: (TS22, RNA in situ) PMID:14681479
- Yars1: (TS22, RNA in situ) PMID:14681479
- Pnpo: (TS22, RNA in situ) PMID:14681479
- Ces2g: (TS22, RNA in situ) PMID:14681479
- Npepps: (TS22, RNA in situ) PMID:14681479
- Memo1: (TS22, RNA in situ) PMID:14681479
- Dlx3: (TS22, RNA in situ) PMID:14681479
- Calb1: (TS22, RNA in situ) PMID:14681479; (TS22, RNA in situ) PMID:17953485
- Plpp1 (phospholipid phosphatase 1): (TS22, RNA in situ) PMID:14681479
- Sema3a: (TS22, RNA in situ) PMID:14681479; (TS21, knock-in reporter) PMID:9331345
- Ca3: (TS22, RNA in situ) PMID:14681479
- Acat2: (TS22, RNA in situ) PMID:14681479
- Plxnb1: (TS22, RNA in situ) PMID:14681479
- Rxrg: (TS22, RNA in situ) PMID:14681479
- Lox: (TS22, RNA in situ) PMID:14681479
- Prrx1: (TS22, RNA in situ) PMID:14681479; (TS23, RNA in situ) PMID:1360403
- Gls: (TS22, RNA in situ) PMID:14681479
- L1cam: (TS22, RNA in situ) PMID:14681479
- Idh3g: (TS22, RNA in situ) PMID:14681479
- Syt10: (TS22, RNA in situ) PMID:14681479
- Aprt: (TS22, RNA in situ) PMID:14681479
- Vdac2 (voltage-dependent anion channel 2): (TS22, RNA in situ) PMID:14681479
- Cnih3: (TS22, RNA in situ) PMID:14681479
- Psap: (TS22, RNA in situ) PMID:14681479
- Rora: (TS22, RNA in situ) PMID:14681479; (TS22, RNA in situ) PMID:17953485
- Syt2: (TS22, RNA in situ) PMID:14681479
- Erh (ERH mRNA splicing and mitosis factor): (TS22, RNA in situ) PMID:14681479
- Ube2k: (TS22, RNA in situ) PMID:14681479
- Wnt9a: (TS22, RNA in situ) PMID:14681479
- Dio2: (TS22, RNA in situ) PMID:14681479
- Irx1: (TS22, RNA in situ) PMID:14681479
- Esr1: (TS22, RNA in situ) PMID:14681479
- Mapk1: (TS22, RNA in situ) PMID:14681479
- Pnrc1: (TS22, RNA in situ) PMID:14681479
- Bmi1 (Bmi1 proto-oncogene, polycomb ring finger): (TS22, RNA in situ) PMID:14681479
- Prkaca: (TS22, RNA in situ) PMID:14681479
- Slc36a2: (TS22, RNA in situ) PMID:14681479
- Pkm: (TS22, RNA in situ) PMID:14681479
- Efna2: (TS22, RNA in situ) PMID:14681479
- Col4a1: (TS22, RNA in situ) PMID:14681479
- Ctnna2: (TS22, RNA in situ) PMID:14681479
- Fzd10: (TS18, RNA in situ) PMID:33141892; (TS22, RNA in situ) PMID:14681479
- Man1a: (TS22, RNA in situ) PMID:14681479
- Pold1: (TS22, RNA in situ) PMID:14681479
- Sgk3: (TS22, RNA in situ) PMID:14681479
- Trpm2: (TS22, RNA in situ) PMID:14681479
- Kifc2: (TS22, RNA in situ) PMID:14681479
- Ahcy: (TS22, RNA in situ) PMID:14681479
- Pck2: (TS22, RNA in situ) PMID:14681479
- Igf1: (TS22, RNA in situ) PMID:14681479; (TS19, RNA in situ) PMID:17229811
- Syncrip: (TS22, RNA in situ) PMID:14681479
- B3galt2 (UDP-Gal:betaGlcNAc beta 1,3-galactosyltransferase, polypeptide 2): (TS22, RNA in situ) PMID:14681479
- Syt4: (TS22, RNA in situ) PMID:14681479
- Pip5k1a: (TS22, RNA in situ) PMID:14681479
- Pitx3: (TS22, RNA in situ) PMID:14681479
- Acsl1: (TS22, RNA in situ) PMID:14681479
- Wnt2: (TS22, RNA in situ) PMID:14681479
- Cdh5: (TS22, RNA in situ) PMID:14681479
- Stil: (TS22, RNA in situ) PMID:14681479
- Lmo1: (TS22, RNA in situ) PMID:14681479
- Map4k3: (TS22, RNA in situ) PMID:14681479
- Gria1: (TS22, RNA in situ) PMID:17953485; (TS22, RNA in situ) PMID:14681479
- Msx1: (TS20, knock-in reporter) PMID:34047208; (TS19, RNA in situ) PMID:34047208
- Fgf14: (TS22, RNA in situ) PMID:17953485; (TS22, RNA in situ) PMID:14681479
- Sfrp2: (TS22, RNA in situ) PMID:14681479; (TS20, RNA in situ) PMID:9853965
- Pde3a (phosphodiesterase 3A, cGMP inhibited): (TS22, RNA in situ) PMID:14681479
- Cbx5: (TS22, RNA in situ) PMID:14681479
- L3mbtl1: (TS22, RNA in situ) PMID:14681479
- Map2k3: (TS22, RNA in situ) PMID:14681479
- Cntn3: (TS22, RNA in situ) PMID:14681479
- Fgf13: (TS22, RNA in situ) PMID:14681479
- Kpna2: (TS22, RNA in situ) PMID:14681479
- Gli3 (GLI-Kruppel family member GLI3): (TS18, RNA in situ) PMID:22178118; (TS18, RT-PCR) PMID:22178118; 9 more
- Epha3 (Eph receptor A3): (TS22, RNA in situ) PMID:14681479
- Fh1: (TS22, RNA in situ) PMID:14681479
- Lamc1: (TS22, RNA in situ) PMID:14681479
- Nf2: (TS22, RNA in situ) PMID:14681479
- Ap2m1: (TS22, RNA in situ) PMID:14681479
- Osr2: (TS27, RNA in situ) PMID:23872338
- Ddc: (TS22, RNA in situ) PMID:14681479
- Trappc10: (TS22, RNA in situ) PMID:14681479
- Ncam1: (TS23, RNA in situ) PMID:1421527
- Bco1: (TS22, RNA in situ) PMID:14681479
- Sod1: (TS22, RNA in situ) PMID:14681479
- Marcksl1: (TS22, RNA in situ) PMID:14681479
- Hmgn1: (TS22, RNA in situ) PMID:14681479
- Vipr2 (vasoactive intestinal peptide receptor 2): (TS22, RNA in situ) PMID:14681479
- Ndrg2: (TS22, RNA in situ) PMID:14681479
- Dars1 (aspartyl-tRNA synthetase 1): (TS22, RNA in situ) PMID:14681479
- Fgf17: (TS15, RT-PCR) PMID:23872235
- Snai1: (TS22, RNA in situ) PMID:14681479
- Hspb7: (TS22, RNA in situ) PMID:14681479
- Zfand5: (TS22, RNA in situ) PMID:14681479
- Neo1: (TS22, RNA in situ) PMID:14681479
- Adcy9: (TS22, RNA in situ) PMID:14681479
- Thra: (TS22, RNA in situ) PMID:14681479
- Ctnna1: (TS22, RNA in situ) PMID:14681479
- Vps26c: (TS22, RNA in situ) PMID:14681479
- Adcy5 (adenylate cyclase 5): (TS22, RNA in situ) PMID:14681479
- Plcl2: (TS22, RNA in situ) PMID:14681479
- Elf4: (TS22, RNA in situ) PMID:14681479
- Lrp5: (TS22, RNA in situ) PMID:17953485; (TS22, RNA in situ) PMID:14681479
- Mybpc3: (TS22, RNA in situ) PMID:14681479
- Nr1d2: (TS22, RNA in situ) PMID:14681479
- Lss: (TS22, RNA in situ) PMID:14681479
- Bach1: (TS22, RNA in situ) PMID:14681479
- Map3k5: (TS22, RNA in situ) PMID:14681479
- Hgf: (TS22, RNA in situ) PMID:14681479
- Gdi2 (GDP dissociation inhibitor 2): (TS22, RNA in situ) PMID:14681479
- Paxbp1: (TS22, RNA in situ) PMID:14681479
- Acot2: (TS22, RNA in situ) PMID:14681479
- Rtn2 (reticulon 2 (Z-band associated protein)): (TS22, RNA in situ) PMID:14681479
- Stmn3: (TS22, RNA in situ) PMID:14681479
- Lrrc3: (TS22, RNA in situ) PMID:14681479
- Smc4 (structural maintenance of chromosomes 4): (TS22, RNA in situ) PMID:14681479
- Chad: (TS22, RNA in situ) PMID:26077908
- Dll1: (TS22, RNA in situ) PMID:14681479
- Rara (retinoic acid receptor, alpha): (TS22, RNA in situ) PMID:14681479
- Slc25a3: (TS22, RNA in situ) PMID:14681479
- Meis2: (TS22, RNA in situ) PMID:14681479
- Anp32a: (TS22, RNA in situ) PMID:14681479
- Ogt: (TS22, RNA in situ) PMID:14681479
- Bace2 (beta-site APP-cleaving enzyme 2): (TS22, RNA in situ) PMID:14681479
- Uchl1: (TS22, RNA in situ) PMID:14681479
- Entpd6: (TS22, RNA in situ) PMID:14681479
- Asph: (TS19, RNA in situ) PMID:24768550; (TS20, RNA in situ) PMID:24768550
- Ptprd: (TS22, RNA in situ) PMID:14681479
- Arhgap5: (TS22, RNA in situ) PMID:14681479; (TS22, RNA in situ) PMID:17953485
- Mdh1: (TS22, RNA in situ) PMID:14681479
- Csnk2a2: (TS22, RNA in situ) PMID:14681479
- Mip (major intrinsic protein of lens fiber): (TS20, knock-in reporter) PMID:11773604
- Ldhc: (TS22, RNA in situ) PMID:14681479
- F13a1: (TS22, RNA in situ) PMID:14681479
- Hes3: (TS22, RNA in situ) PMID:14681479
- Gm20186: (TS22, RNA in situ) PMID:14681479
- Rrm1: (TS22, RNA in situ) PMID:14681479
- Ccnd2 (cyclin D2): (TS22, RNA in situ) PMID:14681479
- Lcat: (TS22, RNA in situ) PMID:14681479
- Dusp14: (TS22, RNA in situ) PMID:14681479
- Trim25: (TS22, RNA in situ) PMID:14681479
- St6galnac5: (TS22, RNA in situ) PMID:14681479
- Dgkg: (TS22, RNA in situ) PMID:14681479
- Sepsecs: (TS22, RNA in situ) PMID:14681479
- Ntm: (TS22, RNA in situ) PMID:14681479
- Myod1: (TS19, RNA in situ) PMID:9808779; (TS19, RNA in situ) PMID:14732408; 1 more
- Wnt8a: (TS22, RNA in situ) PMID:14681479
- Crx (cone-rod homeobox): (TS22, RNA in situ) PMID:19936203; (TS22, RNA in situ) PMID:14681479
- Mthfd2: (TS22, RNA in situ) PMID:14681479
- Kif15: (TS22, RNA in situ) PMID:14681479
- Dab1: (TS22, RNA in situ) PMID:14681479
- Septin7: (TS22, RNA in situ) PMID:14681479
- Pde1b: (TS22, RNA in situ) PMID:14681479; (TS22, RNA in situ) PMID:17953485
- Tcf4: (TS22, RNA in situ) PMID:14681479
- Galk1: (TS22, RNA in situ) PMID:14681479
- Cbfb: (TS22, RNA in situ) PMID:14681479
- Suclg1: (TS22, RNA in situ) PMID:14681479
- Gas5: (TS22, RNA in situ) PMID:14681479
- Btg3: (TS22, RNA in situ) PMID:14681479
- Gsx1: (TS22, RNA in situ) PMID:14681479
- Prkcz: (TS22, RNA in situ) PMID:14681479
- Avp: (TS22, RNA in situ) PMID:14681479; (TS22, RNA in situ) PMID:17953485
- Lpar2: (TS20, RNA in situ) PMID:18924241
- Snw1: (TS22, RNA in situ) PMID:14681479
- Scx: (TS23, RNA in situ) PMID:19198652
- Spdef: (TS22, RNA in situ) PMID:14681479
- Cdh4: (TS22, RNA in situ) PMID:14681479
- Extl3: (TS22, RNA in situ) PMID:14681479
- Syt1: (TS22, RNA in situ) PMID:14681479
- Gpr101: (TS22, RNA in situ) PMID:14681479
- Gadd45g: (TS22, RNA in situ) PMID:14681479
- Cdk4: (TS22, RNA in situ) PMID:14681479
- Cpt1c (carnitine palmitoyltransferase 1c): (TS22, RNA in situ) PMID:14681479
- Ube3b: (TS22, RNA in situ) PMID:14681479
- Kars1: (TS22, RNA in situ) PMID:14681479
- Gsc: (TS22, RNA in situ) PMID:14681479
- E2f6: (TS22, RNA in situ) PMID:14681479
- Tmem176b: (TS22, RNA in situ) PMID:14681479
- Csl: (TS22, RNA in situ) PMID:14681479
- Top2a: (TS22, RNA in situ) PMID:14681479
- Slc45a3: (TS22, RNA in situ) PMID:14681479
- Taf1d: (TS22, RNA in situ) PMID:14681479
- Adat1: (TS22, RNA in situ) PMID:14681479
- Marcks: (TS25, immunohistochemistry) PMID:12888215
- Six2: (TS20, RNA in situ) PMID:18570229; (TS19, RNA in situ) PMID:18570229; 1 more
- Foxa2: (TS22, RNA in situ) PMID:14681479
- Chaf1b: (TS22, RNA in situ) PMID:14681479
- Ptges: (TS22, RNA in situ) PMID:14681479
- Impa1: (TS22, RNA in situ) PMID:14681479
- Ywhag: (TS22, RNA in situ) PMID:14681479
- Cdh20: (TS22, RNA in situ) PMID:14681479
- Glrb: (TS22, RNA in situ) PMID:14681479
- Ncf1: (TS22, RNA in situ) PMID:14681479
- Xpo1: (TS22, RNA in situ) PMID:14681479
